Organism: Homo sapiens
Source: DisGeNET, all sources
Class: Disease or Syndrome

Score below 0.1, mostly text-mined (22):
CCN2, FLI1, GRN, APLNR, CD34, CD40, CD40LG, COL1A2, HSPG2, IL4, IL6, IL16, SMAD3, MGAT5, RARRES2, CCL2, CD163, GDF15, POSTN, CD226, SIRT3, SKOR1

Disease: Sclerosis of the skin
UMLS: C0263009
